Transcription factor: ZNF695 (zinc finger protein 695)
Species: Homo sapiens
Database: ChEA3 tissue library, heart
Content: genes co-expressed with the factor in samples of this tissue

Co-expressed genes (300):
FIRRM, HJURP, AUNIP, CHEK1, DTL, SKA3, MCM10, ZNF93, NCAPH, CDC6, GINS1, FANCD2, KIF24, GINS2, KIF4A, EXO1, CSE1L, DEPDC1B, RAD51AP1, MND1, STIL, CPAP, SKA1, MIS18A, RFWD3,
PRIM1, MASTL, SRSF7, RRM2, KIF5C, CSNK2A2, SINHCAF, HELLS, NPM1, FBXO5, RFC3, WDHD1, ZNF195, TRIM71, EZH2, PLPPR5, DDIAS, NEMP1, NUP50, CCDC77, UMPS, HASPIN, CEP72, RAN, WFDC2,
CDC25C, CIT, RFC5, FLVCR1, PRR11, ESRP1, MCM8, CDC25A, PAICS, PPAT, ZNF280B, MTF2, CENPU, CTC-359D24.3, LRRN1, SKP2, RMI2, BUB1B, SALL4, BTF3L4, KIF15, TOX3, ESPL1, FAM89A, ST8SIA3,
SET, KIF18A, CCNB2, MREG, UGT3A2, TTLL4, HMGXB4, ORC1, ZNF92, GRHL2, BRIP1, POLD3, HIC2, SENP1, FANCI, STOX1, NUP155, CIP2A, SMC3, FZD5, SRSF3, STRBP, CDCA7, NDC1, TMEM97,
SERINC5, TIMELESS, RAD51, KIF23, TESMIN, CBX5, NCAPG, RAB25, ZNF134, PLK4, ZNF649, SMARCC1, DDX18, PROKR1, PROM1, ZWILCH, DLGAP5, FANCA, SRSF12, CCNA2, ACVR2B, CDCA8, BNIP3P17, MCM6, H2AZ1,
CCDC34, TAC3, CCDC138, SLC35B4, ARHGAP19, HACD3, ACRV1, MYO19, NKAIN1, ZNF85, OTX2, SUV39H2, MSH6, ZBTB39, TIPIN, ZNF681, CENPH, DBF4, TRIP13, POLE, SPDL1, PRDM1, RUBCNL, PSTPIP2, KDM2B,
NR6A1, LRIG3, XRCC5, TPM3P9, BORA, RDM1, EXOSC3, RNFT2, OVOL2, ZIK1, ZNF730, REST, CKAP2L, AFF2, RAD54L, ZGRF1, DNA2, RBM12, LYPD6, BLM, ARHGAP11A, TOPBP1, ITPRIPL1, DDX52, EMC3-AS1,
RIMS2, CCNJ, TET1, SGPL1, NSUN7, SLC2A3, GPR19, ZNF124, ZMYND8, RPL6, KIF20B, ADAT2, SYT10, SOX11, DSCC1, KCNK10, DCLRE1B, SEPTIN3, RCN2, PAQR8, RP11-255H23.2, LOC102724560, CCNB1, ISL1, DYDC2,
MSH2, CECR2, CDC45, TCERG1, WNK3, CDCA4, ALG8, CAPN13, ZNF391, SPAG5, GTSE1, HMGA2, NUP205, ZNF43, CSTF3, ALDH7A1, NLN, SLC16A9, NELL2, MAGOHB, NETO2, ZSWIM6, UGT3A1, RAD18, NUCLEOLINP1,
ZC4H2, NET1, GULP1, GMPS, P3H2, CHAF1B, DDX55, ZNF207, SNX5, HUNK, TRIM59, ZNF571, CDC7, MARVELD2, USP51, SFPQ, HNF1B, TDP1, RPS15A, CELSR3, CASP2, KIAA1958, SLC25A17, ATP6V0A2, SNRPD1,
CCKBR, CDYL, TGIF1, CTSV, HMGB3, ZNF660, POU2F1, CTCF, CPSF3, EPCAM, MAP3K9, HAUS6, FLRT3, KCNH5, ARL6IP6, CDCA5, LAMA1, SACK1D, RACGAP1, CENPE, FAT3, KDM6A, SALL1, RP5-862P8.2, KCNK12,
TAF1B, CLCN5, TLK2, FAM234B, ARID2, RIOK1, FOLR1, ZNF608, CNOT9, MINAR1, RTKN2, NASP, MYBL2, INAVA, SPRING1, EXOSC8, FGD6, CBX1, PARD6B, EDARADD, BAZ1B, NUCLEOLIN, OCLN, RP11-129B9.1, CSPP1
